# positive regulation of vascular wound healing

Organism: Sus scrofa
Source: Gene Ontology annotations
Aspect: biological process
Evidence codes: IEA electronic annotation

Any process that increases the rate, frequency, or extent of blood vessel formation when new vessels emerge from the proliferation of pre-existing blood vessels and contribute to the series of events that restore integrity to damaged vasculature.

Genes annotated directly (2):
- FOXC2 (forkhead box C2): involved in, IEA
- XBP1 (X-box binding protein 1): involved in, IEA

Identifier: GO:0035470
Parent terms: is a positive regulation of angiogenesis; is a regulation of vascular wound healing; is a positive regulation of wound healing
Regulates: positively regulates vascular wound healing
